Gene list: PMC4345914 F2
Species: Homo sapiens
Database: Enrichr library PFOCR Pathways 2023
Study: PMC4345914
Set type: genes read from a pathway figure of a published paper
Resource: https://pfocr.wikipathways.org/

Genes (19):
TLR6, IRAK2, IRF7, TAB3, MAL, TLR3, TRAF3, TLR8, IRF3, IRAK1, MYD88, IRAK4, TLR9, TLR2, TLR5, TLR1, TBK1, TRAF6, TAB2
